microRNA set: AP5M1
Species: Homo sapiens
Database: miEAA, miRTarBase mature

microRNAs (34):
- hsa-let-7c-3p
- hsa-miR-134-5p
- hsa-miR-181a-5p
- hsa-miR-181b-5p
- hsa-miR-181c-5p
- hsa-miR-181d-5p
- hsa-miR-193b-3p
- hsa-miR-24-3p
- hsa-miR-3118
- hsa-miR-3136-5p
- hsa-miR-345-5p
- hsa-miR-3612
- hsa-miR-3613-3p
- hsa-miR-4262
- hsa-miR-4439
- hsa-miR-4513
- hsa-miR-4698
- hsa-miR-4768-5p
- hsa-miR-4789-3p
- hsa-miR-4795-3p
- hsa-miR-5571-5p
- hsa-miR-650
- hsa-miR-6817-3p
- hsa-miR-6833-3p
- hsa-miR-6855-3p
- hsa-miR-6857-3p
- hsa-miR-6873-3p
- hsa-miR-6882-5p
- hsa-miR-7110-3p
- hsa-miR-7154-5p
- hsa-miR-8060
- hsa-miR-8063
- hsa-miR-8064
- hsa-miR-8485
